# MP_ABSENT_TUNNEL_OF_CORTI

Organism: Mus musculus
Source: MSigDB 2026.2.Mm, Mammalian Phenotype Ontology

complete absence of the triangular, fluid-filled space normally found between the inner and outer rows of supporting pillar cells in the organ of Corti

Members (7):
- Fgfr3 (fibroblast growth factor receptor 3)
- Pou4f3 (POU domain, class 4, transcription factor 3)
- Atp2b2 (ATPase, Ca++ transporting, plasma membrane 2)
- Slc12a2 (solute carrier family 12, member 2)
- Ildr1 (immunoglobulin-like domain containing receptor 1)
- Tub (TUB bipartite transcription factor)
- Pcdh15 (protocadherin 15)

Exact source: MP:0003151
